Organism: Homo sapiens
Source: Harmonizome dataset DISEASES Text-mining Gene-Disease Association Evidence Scores
Set type: disease
Association: gene-disease associations from automated text-mining of biomedical literature
Measurement: association by text-mining

Genes (119):
FGFR2 GLI3 TWIST1 FGFR3 FGFR1 ARID1B FGF10 SNX13 FERD3L MSX2 POLR1F HEMK1 KIF7 FGF1 CKAP5 FGF7 RAB23 HOXA4 RUNX2 KLF10 MECOM HAND2 ALX4 TCF12 C3orf18
MAPKAPK3 HIP1 SHH TCF3 PGAM2 SRA1 PRPS1L1 KIF27 ESRP1 FGF9 STRCP1 STRC DOCK3 EFNB1 TBX4 CACNA2D2 PTCH1 HMX2 SLC30A2 FGF6 NDE1 PTPRO NCOA1 CDON CKM
PIK3R2 PLS3 FGFR4 BHLHE41 RPS6KB2 INHBA FGF4 BHLHE40 IHH CCM2 OCM2 PHF12 PTCH2 HOPX OCM GAS1 ABHD14A FGF2 WNT11 HSH2D SUFU VPREB1 THEM4 COL2A1 FRS2
MAGEA4 GRB2 FLNB TBX5 TARP PTER BMP4 MNX1 MEGF6 GET4 CEBPD OCA2 MARK3 SNRPN GCK PIK3CG MSX1 BMP6 LRP2 CASP2 FGF8 EP300 IBSP ZEB2 SMO
MTM1 CISH GNA15 GNA11 ILK ANXA1 CBL CREBBP ID1 PVALB AKT2 PTPA SPARC CTSK CDKN1A MPIG6B IGFBP1 TBX1 KRT18

Gene set: acrocephalosyndactylia
A synostosis that results_in craniosynostosis and syndactyly. (Human Disease Ontology, DOID_12960)
